Organism: Homo sapiens
Source: Enrichr library Rare Diseases GeneRIF Gene Lists
Set type: genes associated with a disease
Resource: https://www.ncbi.nlm.nih.gov/gene/about-generif

Genes (237):
EPOR, RPL15, TET2, CD34, FLI1, KMT2A, AHSP, HMGB3, ACKR2, GMNN, RPS19, MYC, MIMS2, SLC22A1, BAD, CCL24, RPL27, RPS27, HLA-E, PDGFRA, NR3C1, MIR138-2, PRDX5, NR1I2, FCER2,
MECOM, HBB, KLF1, AGGF1, SATB1, NCAM1, JAK3, TLR2, IL4, CCNA2, HIF1A, OGA, MNS1, TRPM7, RAB7B, IL1RN, USF1, SLC19A1, XPC, TIMP1, STAR, HSPA4, ZNF521, ESR1, PLEKHO1,
MIR146B, TP53, SPTA1, ZNF148, FAS, RASSF1, IL6, DYRK3, MLLT3, CCND2, EZH1, DPYSL2, TNF, TRPC6, WNK4, MEF2A, ZFPM1, BIRC5, DACH1, ERG, TRIB1, MAPK14, EDRF1, COPS5, BCL2,
CXCR4, NFE2, ETS2, SUMO3, ZGLP1, CDIN1, FCER1A, PML, PCTP, WT1, TRPC3, GP6, ABO, TGFB1, TP73, IKZF1, NKX2-5, RPS28, CBFA2T3, IL33R, CEBPE, HDAC1, SP3, HBG1, OGT,
CDKN1A, TAC3, YBX1, NR2C2, PDE3A, NUP214, HBG2, GATA4, PLK2, NBEAL2, FAS-AS1, AICDA, HEY1, CDA, GSTP1, GFI1B, MIR363, MED1, ZFPM2, ERCC5, FURIN, LTBP1, HSPA1B, SMAD1, MUC1,
BAMBI, SLC4A1, MYB, CTBP1, CDKN2D, RBM15, SP7, STAT5A, GLIS2, PDGFA, PSTPIP2, MRTFA, EIF2AK3, ETS1, CDKN1B, DICER1, BACH1, ALCAM, NME1, RCOR1, IL1B, IFNG, ZNF268, TFCP2, GATA2,
CASP3, IRF3, VDR, ZBTB16, POU2F1, ABCB10, HDAC5, GPX4, CEBPA, SERPINE1, CCR3, MIR199B, LYN, CEBPB, TRPV1, SET, RUNX1T1, ETV6, DYRK1A, SPI1, CXCL12, NFYA, PIAS3, HMGB2, HDAC9,
SKI, KIT, TAL1, INHBA, RUNX1, IL3, ZNF16, PRMT1, CDAN1, GATA3, LMO2, PDGFB, RPSA, JAK2, XPA, MMP13, STAT3, CCL21, LDB1, SMARCA4, COL3A1, KDM1A, IDH1, EPO, GATA1,
DLX4, TBXA2R, PPOX, HMGA2, HOXA9, SP1, PI3, LTBP4, THPO, JUN, FOXO3, SEC23B, EZH2, HEMGN, BTG1, IDH2, MDM2, MPL, CTCF, TSR2, SF3B1, MIR3662, ITGAV, CDC6, MIR486-1,
TRIM14, ALAS2, SELP, SOX6, VEGFA, BRD3, EP300, DOT1L, HOXA10, PRG2, BCL11A, PBXIP1

Gene list: Gata1 Gene
